Organism: Homo sapiens
Source: miEAA, GO Annotations indirect mature

microRNAs (146):
hsa-miR-7110-5p, hsa-miR-9-5p, hsa-let-7a-5p, hsa-miR-4793-3p, hsa-miR-4282, hsa-miR-25-5p, hsa-miR-6858-5p, hsa-miR-6776-5p, hsa-miR-488-3p, hsa-miR-7703, hsa-miR-5089-3p, hsa-miR-6086, hsa-miR-592, hsa-miR-342-5p, hsa-miR-6803-5p, hsa-miR-6795-5p, hsa-miR-4683, hsa-miR-619-5p, hsa-miR-8485, hsa-miR-377-5p, hsa-miR-124-3p, hsa-miR-6814-5p, hsa-miR-4697-3p, hsa-miR-6847-3p, hsa-miR-8072,
hsa-miR-4665-5p, hsa-miR-6732-5p, hsa-miR-6852-5p, hsa-miR-6842-5p, hsa-miR-6867-5p, hsa-miR-6079, hsa-miR-6744-5p, hsa-miR-101-5p, hsa-miR-214-5p, hsa-miR-6717-5p, hsa-miR-3202, hsa-let-7e-5p, hsa-miR-665, hsa-miR-6888-5p, hsa-miR-6716-5p, hsa-miR-6884-5p, hsa-miR-3689d, hsa-let-7d-5p, hsa-miR-4458, hsa-miR-4455, hsa-miR-590-3p, hsa-miR-150-5p, hsa-miR-4664-5p, hsa-miR-7704, hsa-miR-4772-3p,
hsa-miR-5089-5p, hsa-miR-6778-3p, hsa-miR-675-5p, hsa-miR-6851-5p, hsa-miR-4533, hsa-miR-6727-3p, hsa-miR-15a-5p, hsa-miR-129-5p, hsa-miR-6506-5p, hsa-miR-6771-5p, hsa-miR-3973, hsa-miR-6747-3p, hsa-miR-7155-5p, hsa-miR-6740-5p, hsa-miR-4795-5p, hsa-miR-4722-3p, hsa-miR-1255a, hsa-miR-485-5p, hsa-miR-4260, hsa-miR-98-5p, hsa-miR-1255b-5p, hsa-miR-450a-2-3p, hsa-miR-658, hsa-miR-7846-3p, hsa-miR-520g-3p,
hsa-miR-6805-5p, hsa-miR-6751-5p, hsa-miR-6741-5p, hsa-let-7g-5p, hsa-miR-223-3p, hsa-miR-5197-5p, hsa-miR-383-3p, hsa-miR-1247-3p, hsa-miR-7109-5p, hsa-miR-6811-3p, hsa-miR-5572, hsa-miR-4252, hsa-miR-6765-3p, hsa-let-7f-5p, hsa-miR-1277-5p, hsa-miR-6746-5p, hsa-miR-6507-3p, hsa-miR-1227-3p, hsa-miR-4775, hsa-miR-4500, hsa-miR-122-5p, hsa-miR-6499-3p, hsa-miR-615-5p, hsa-miR-1224-5p, hsa-miR-1304-5p,
hsa-miR-3606-3p, hsa-miR-16-5p, hsa-miR-6516-5p, hsa-miR-21-5p, hsa-miR-5697, hsa-miR-4493, hsa-miR-1976, hsa-miR-607, hsa-miR-4716-3p, hsa-miR-562, hsa-miR-574-5p, hsa-miR-5009-3p, hsa-miR-510-3p, hsa-miR-4278, hsa-miR-6835-5p, hsa-let-7b-5p, hsa-miR-6794-5p, hsa-miR-7162-3p, hsa-miR-6514-3p, hsa-miR-455-3p, hsa-let-7c-5p, hsa-miR-4715-3p, hsa-miR-4689, hsa-miR-202-3p, hsa-miR-7977,
hsa-miR-7847-3p, hsa-miR-520h, hsa-miR-3915, hsa-let-7i-5p, hsa-miR-1275, hsa-miR-3622b-5p, hsa-miR-3960, hsa-miR-4738-5p, hsa-miR-4466, hsa-miR-4328, hsa-miR-6887-5p, hsa-miR-6752-5p, hsa-miR-4735-5p, hsa-miR-6807-5p, hsa-miR-615-3p, hsa-miR-7851-3p, hsa-miR-328-5p, hsa-miR-597-5p, hsa-miR-766-3p, hsa-miR-6885-5p, hsa-miR-4279

microRNA set: protein ADP-ribosyltransferase-substrate adaptor activity (GO:0140768)
